PCGF2 (polycomb group ring finger 2)
Homo sapiens, ChEA3 tissue library, skin

Content: genes co-expressed with the factor in samples of this tissue

Co-expressed genes (300):
NLGN2, PTMS, MLLT1, RAB11B, SF3B4, TAF6, PTOV1, LRFN3, SORBS3, SELENON, PRKACA, CTB-50L17.10, ZYX, CIZ1, MAP1S, SCAMP4, TMEM184B, PCBP1, NME4, SHISA4, MBOAT7, ATN1, ZNF865, ARHGDIA, ENTREP3,
ZNF358, CTDNEP1, GNA12, GRINA, PTPN23, GNAI2, SYDE1, RTL8C, CAPNS1, GNAS, AKT1S1, SCAF1, CNOT3, CARM1, DMPK, SIX5, CYB5R3, FAM234A, FLOT1, PEA15, NUMBL, MED25, CCDC106, GSK3A, CALM3,
PRKCSH, MED16, GTF2F1, BTBD2, CFL1, DTX3, SF3A2, CAPZB, CDK11B, MAPK3, BAX, WIZ, PACS1, RAB1B, SHKBP1, NUCB1, SART1, SGTA, RAB5C, CD276, MGRN1, GPR137, BAG6, SRF, ATXN2L,
DLG4, RAVER1, BCAR1, PIP5K1C, TFE3, PKN1, MBD3, LASP1, SPINDOC, PGAP6, MGAT4B, ABL1, DBN1, MTA1, EHD2, LMF2, SZRD1, LRP3, TRAPPC1, SPHK2, SMARCB1, CUEDC1, PFN1, TMEM240, MEN1,
DAP, SSBP4, RIPOR1, PIK3R2, SOX12, CRTC1, SETD1A, DLGAP4, RBM42, CDK16, GANAB, CLPTM1, RANBP3, GLIS2, PCBP4, G6PD, ZSWIM9, RNF26, ZC3H18, HGH1, KHSRP, INPPL1, FAM50A, HM13, CDC42EP1,
SH2B1, EPN1, SF3B2, RELA, SCYL1, LZTS2, PPP4C, RRAS, SF1, COTL1, P3H3, ZNF579, TGFB1, RAB11FIP3, PPP5C, NT5DC2, MAPK7, PDLIM7, KDELR1, GNB2, CHERP, PAF1, PRAF2, KLC2, ATP6V0C,
PAK4, SUMO3, PPP2R1A, ELK1, MAP2K2, LLGL1, ZC3H3, ZBTB45, LIMK1, NACC1, CREB3L1, AGPAT1, CCDC85B, GNA11, SPEG, CRTC2, FKBP8, U2AF2, RALY, SDF4, AP2A1, MED29, SLC38A12, SLC39A7, RFNG,
MTSS2, NPDC1, LRFN4, ZBTB12, MLF2, GPAA1, BRI3, SYVN1, SRM, TCEA2, TBKBP1, TBC1D17, PHF1, TLE5, CNTNAP1, ZNF384, MEGF8, GDI1, MAST2, ADD1, GRAMD1A, POLR2E, CDC25B, NHERF2, CD81,
ANXA11, EVI5L, SNAPC2, UBA1, MYO1C, TGFB1I1, GLYR1, POFUT2, STRN4, PPP6R1, PGLS, TCF3, MAPKAPK2, LRRC73, PRRC2A, FKBP10, PDAP1, CIC, TEAD2, GADD45GIP1, EFEMP2, UBE2I, NECTIN2, RIC8A, NCLN,
TBCB, CAMTA2, TADA3, ZNF777, FOXP4, MARK4, RPL28, CDIPT, BSG, PCNX3, MAF1, TNFSF12, NPRL3, SAMD4B, FAM171A2, TMUB1, NAGLU, SUPT5H, ERGIC1, SF3A1, PRCC, SCARF2, TSPAN4, FAM89B, SERPINH1,
PNPLA2, FGFRL1, PLBD2, HNRNPUL2-BSCL2, SYMPK, CHPF, LL0XNC01-240C2.1, SLC4A2, ANKRD52, HSF1, MYPOP, DYRK1B, SHISA5, PCBP2, NCDN, BASP1, ITM2C, ANP32B, FGD1, CHMP1A, ATF5, NUDC, HNRNPUL1, SRRT, BIN1,
PLPPR2, TBC1D10B, NELFB, CERS2, MYL9, TRIOBP, MEIS3, NCSTN, CD151, ZFAND3, NCOR2, PCOLCE, NAA60, CTSA, ZC3H7B, CAPN5, ZNF512B, CSNK1D, HSD17B1P1, GRN, KLHL17, MARVELD1, DLST, ST6GALNAC6, RAB3IL1
